Organism: Homo sapiens
Source: ChEA3 tissue library, all tissues
Content: genes co-expressed with the factor in samples of this tissue

Co-expressed genes (300):
PCOLCE, TWIST2, ADGRA2, PRRX1, TBX2, RGS5, DDR2, EFEMP2, MARCHF11, CLMP, HAND2, PRRX2, SCARF2, TMEM119, MXRA8, PDGFRB, LOXL1, VASN, FBLN5, EMILIN1, COL1A1, COL6A1, CD248, LAYN, FSTL1,
COL6A2, FRMD6, LGALS1, MRC2, FBLN2, RECK, COL12A1, CDH11, RCN3, SYDE1, MMP2, PARVA, ANTXR1, FKBP9, COL6A3, TLX2, HOXD9, SLIT3, ADAM33, NFATC4, EHD2, GLIS1, DKK2, ADAMTS2, TIMP2,
WNT5A, MRGPRF, CALD1, COL5A1, TNFRSF11B, LOX, FBN1, COL5A2, TBX18, LAMC1, CKAP4, LUM, COPZ2, TNC, PSG5, WNT5B, KIRREL1, IGFBP6, FOXD1, GAS1, HOXD8, CAV1, COL16A1, GPX8, VEGFC,
MXRA5, GAS6, CYTH3, OSR2, FKBP10, KANK2, CCBE1, FZD2, AC009336.19, PCDH18, CCDC80, CTSK, NGF, SPARC, COL1A2, SERPINH1, KCNK2, ACKR4, LPAR1, CEMIP, GREM1, KIF26A, FN1, EXT1, PHLDA3,
CALU, LAMA4, FAM114A1, PHOX2B, ITGBL1, LAMB2, ADM, CRIM1, LOXL2, FAM222A, SH3PXD2A, THBS2, SVEP1, MAB21L2, CAVIN1, TRAM2, SNAI2, P3H3, RRAS, CTHRC1, CREB3L1, TGFB1I1, TBX3, LAMB1, NID1,
THY1, CDK15, ANGPTL2, ADAMTS1, PTGFR, IGFBP4, SHOX2, FBLN1, ISLR, PODN, PXDN, ZCCHC24, ADAMTSL1, SELENOM, EVC, MYL9, PHOX2A, NID2, SSH1, PAMR1, MARVELD1, EDNRA, ARHGEF17, HOXD4, C1orf198,
THBS1, FAM180A, ALX4, PDGFC, BMP1, HTRA1, CCN1, KERA, PTK7, COL8A2, TBX5, PTX3, DSEL, AD000091.3, HEG1, SEPTIN11, C11orf96, COL3A1, ALDH1L2, LRP1, CYB5R3, TEAD1, RET, MYO1C, RBMS3,
MFAP5, ANXA5, FERMT2, TPM4, RP11-29O6.2, C1R, SERPINE2, GLT8D2, XG, CD109, PXDC1, KDELR3, SSC5D, CITED2, MMP23A, NNMT, CLDN11, MYOF, GNG12, BDNF, LIMA1, C1QTNF5, SLC25A6P2, ATP10A, TAGLN,
LTBP2, STC2, MKX, MMP23B, DCN, TUBB6, B3GNT9, ARSJ, LRRC74BNL, FOXF2, ARMC9, ATOH8, SRPX2, ELN, MYLK, FGF7, RPS4XP7, DKK1, ACTN1, COL8A1, HOXA13, PMM1, ITGA11, SHC1, LRRC15,
CRTAP, DAB2, DCHS1, TRIO, PPIC, FOXC2, CCND1, RP11-543B16.2, MFAP4, VIM, P3H1, ADAM12, EPS8, COL11A1, RPL23AP16, TPM2, RAI14, UACA, PKD2, DCUN1D3, MXRA7, RARG, LMNA, NT5DC2, NDST1,
FZD1, COLEC12, PRSS12, SORBS3, ADAMTS7, FADS3, TTC28, SDC3, ATP2B4, PDGFRA, PLOD1, EVA1B, LTBP1, LATS2, AFAP1, OR7E33P, AC113404.1, SRPX, HOXA11, MAB21L1, FGF2, FBXL7, FSCN1, ARHGEF28, ITGB1,
SEC24D, MYO1B, FOXC1, LMO7, XIAP, IGFBP3, RBMS1, RPS20P14, PTGIS, UNC5B, TSPAN4, BGN, TMEM200B, CD151, ARHGEF40, DLC1, GPR176, SOCS5, RAB11FIP5, CTIF, FGF5, SIX1, ANXA2, TGFBI, COX17P1

Transcription factor: TWIST1 (twist family bHLH transcription factor 1)
